microRNA set: cerebellar granule cell precursor tangential migration (GO:0021935)
Species: Mus musculus
Database: miEAA, GO Annotations indirect mature

microRNAs (13):
- mmu-miR-149-5p
- mmu-miR-17-5p
- mmu-miR-1948-3p
- mmu-miR-223-3p
- mmu-miR-24-3p
- mmu-miR-3064-5p
- mmu-miR-3085-3p
- mmu-miR-3087-3p
- mmu-miR-30e-5p
- mmu-miR-3470a
- mmu-miR-568
- mmu-miR-665-3p
- mmu-miR-758-3p
